Organism: Caenorhabditis elegans
Source: Gene Ontology annotations
Aspect: biological process
Evidence codes: IEP expression pattern; IMP mutant phenotype

Genes annotated directly (12):
- atf-7 (Transcription factor atf-7): involved in, IMP PMID:20369020
- dkf-2 (Serine/threonine-protein kinase dkf-2): involved in, IMP PMID:19371715
- ilys-3 (Invertebrate-type lysozyme 3): involved in, IMP PMID:27525822
- irg-1 (Protein irg-1): involved in, IEP PMID:20133860
- irg-2 (Protein irg-2): involved in, IEP PMID:20133860
- nsy-1 (Mitogen-activated protein kinase kinase kinase nsy-1;mitogen-activated protein kinase kinase kinase): involved in, IMP PMID:12142542
- pmk-1 (Mitogen-activated protein kinase pmk-1): involved in, IMP PMID:12142542
- sek-1 (Dual specificity mitogen-activated protein kinase kinase sek-1): involved in, IMP PMID:12142542
- sysm-1 (ShKT domain-containing protein): involved in, IEP PMID:17096597
- tir-1 (ADP-ribosyl cyclase/cyclic ADP-ribose hydrolase;NAD(+) hydrolase tir-1;Sterile alpha and TIR motif-containing protein 1): involved in, IMP PMID:19837372
- tpa-1 (Protein kinase C-like 1): involved in, IMP PMID:22470487
- zip-2 (Transcription factor zip-2): involved in, IMP PMID:20133860

GO term: antibacterial innate immune response
An defense response against a bacteria mediated through an innate immune response. An innate immune response is mediated by germline encoded components that directly recognize components of potential pathogens.
Identifier: GO:0140367
Parent terms: is a defense response to bacterium; is a innate immune response
